Organism: Homo sapiens
Source: Rat Genome Database Pathway Ontology annotations
Evidence codes: EXP inferred from experiment

Genes annotated directly: EXP from SMPDB (29):
- AKR1C3 (aldo-keto reductase family 1 member C3)
- ALOX12 (arachidonate 12-lipoxygenase, 12S type)
- ALOX12B (arachidonate 12-lipoxygenase, 12R type)
- ALOX15 (arachidonate 15-lipoxygenase)
- ALOX15B (arachidonate 15-lipoxygenase type B)
- ALOX5 (arachidonate 5-lipoxygenase)
- CBR1 (carbonyl reductase 1)
- CYP2B6 (cytochrome P450 family 2 subfamily B member 6)
- CYP2C8 (cytochrome P450 family 2 subfamily C member 8)
- CYP2E1 (cytochrome P450 family 2 subfamily E member 1)
- CYP2J2 (cytochrome P450 family 2 subfamily J member 2)
- CYP2U1 (cytochrome P450 family 2 subfamily U member 1)
- CYP4A11 (cytochrome P450 family 4 subfamily A member 11)
- CYP4F2 (cytochrome P450 family 4 subfamily F member 2)
- CYP4F3 (cytochrome P450 family 4 subfamily F member 3)
- CYP4F8 (cytochrome P450 family 4 subfamily F member 8)
- EPHX2 (epoxide hydrolase 2)
- GGT1 (gamma-glutamyltransferase 1)
- GPX1 (glutathione peroxidase 1)
- LTA4H (leukotriene A4 hydrolase)
- LTC4S (leukotriene C4 synthase)
- PLA2G4B (phospholipase A2 group IVB)
- PRXL2B (peroxiredoxin like 2B)
- PTGDS (prostaglandin D2 synthase)
- PTGES (prostaglandin E synthase)
- PTGIS (prostaglandin I2 synthase)
- PTGS1 (prostaglandin-endoperoxide synthase 1)
- PTGS2 (prostaglandin-endoperoxide synthase 2)
- TBXAS1 (thromboxane A synthase 1)

Pathway: valdecoxib pharmacodynamics pathway
The pathway of valdecoxib-target interaction and of the biochemical or physiological responses to drug. The drug is a selective cyclooxygenase-2 inhibitor. Currently, the prodrug parecoxib is being used as valdecoxib has been removed from the market because its side effects risks.
Identifier: PW:0001696
Parent terms: is a valdecoxib drug pathway
